Organism: Mus musculus
Source: CellMarker 2.0
Tissue: Glomerulus
Condition: normal

Marker genes (6):
- Ms4a1 (membrane-spanning 4-domains, subfamily A, member 1): experiment (PMID 32651223)
- Lyz1 (lysozyme 1): experiment (PMID 32651223)
- Itgam (integrin alpha M): experiment (PMID 32651223)
- Csf1r (colony stimulating factor 1 receptor): experiment (PMID 32651223)
- Ptprc (protein tyrosine phosphatase receptor type C): experiment (PMID 32651223)
- Cd3d (CD3 antigen, delta polypeptide): experiment (PMID 32651223)

Cell type: Immune cell, Glomerulus
Cell Ontology: CL:0000738
Papers: Single-Cell Transcriptome Profiling of the Kidney Glomerulus Identifies Key Cell Types and Reactions to Injury. Journal of the American Society of Nephrology : JASN 2020 (PMID 32651223)
